# melanoblast

Organism: Danio rerio
Source: FishEnrichr library Anatomy GeneRIF Predicted zscore
Set type: genes predicted for the term from their co-expression with genes already linked to it

Genes (41):
amotl2a anln aurkb cdh1 chd7 ddx39ab dvl2 fbl fbn3 fgfr1a gdf6a gli2a gna13b gpc4 kita lama1 lamb1a lnx2b med24 mitfa mmp15b oca2 otx2a plxnb2a.1 rac1a
rbmx sae1 sall4 scarb2a smarca4a smo sox10 tfap2a tjp3 uhrf1 vangl2 wnt5b wnt9a yap1 znf503 znf574
